Congenital hereditary facial paralysis-variable hearing loss syndrome
Homo sapiens, Orphanet rare diseases and associated genes

Congenital hereditary facial paralysis-variable hearing loss syndrome is an extremely rare autosomal recessive disorder characterized by bilateral facial palsy with masked facies, sensorineural hearing loss, dysmorphic features (midfacial retrusion, low-set ears), and strabismus.

Identifier: ORPHA:306530
Parent terms: is a Congenital cranial dysinnervation disorder; is a Paralytic facial malformation

Associated genes (1):
- HOXB1 (homeobox B1): disease-causing germline mutation(s), PMID:22770981
